Organism: Homo sapiens
Source: miEAA, miRWalk Organs mature

microRNAs (11):
hsa-miR-1-3p hsa-miR-125b-5p hsa-miR-133b hsa-miR-150-5p hsa-miR-181a-5p hsa-miR-206 hsa-miR-221-3p hsa-miR-222-3p hsa-miR-26a-5p hsa-miR-31-5p hsa-miR-378a-3p

microRNA set: Myoblasts
